Organism: Homo sapiens
Source: Enrichr library Rummagene signatures
Set type: gene sets mined from supplementary tables of open-access papers
Resource: https://rummagene.com/

Labelled up (20):
ADAM12, ADAP2, CHN1, COL5A3, EGFL6, FZD10, HOPX, LCP2, MMP9, PAMR1, PLXDC1, PMAIP1, POSTN, RPS11, STC1, TNFAIP6, TNFRSF21, TWIST1, VCAN, WDR77

Set: PMC9873950-mmc2.xls-angiotgenesetHUGO-LU TUMOR ENDOTHELIAL MARKERS UP
Study: PMC9873950
